Phenotype: normal transcription from MCB promoter
Species: Schizosaccharomyces pombe
Database: PomBase single-locus phenotype annotations
Description: A cellular process phenotype observed in the vegetative growth phase of the life cycle in which transcription from a promoter that contains one or more MluI cell cycle box factor elements (MCBs) is normal (i.e. indistinguishable from wild type) in extent, timing, start or termination site, etc.
Identifier: FYPO:0006742
Synonyms: normal transcription from MCB promoter during vegetative growth
Parent terms: is a normal transcription during vegetative growth

Genes whose perturbation gives this phenotype (2):
- pht1 (histone H2A.Z-like protein Pht1): pht1-4KQ (amino_acid_mutation, Not assayed or wild type, reporter gene assay) PMID:30134042
- rep2 (transcriptional activator MBF subunit Rep2): rep2delta (deletion, quantitative PCR) PMID:31260531
